TG(20:3n6/22:0/22:2(13Z,16Z))
Homo sapiens, Harmonizome dataset HMDB Metabolites of Enzymes

Link: http://www.hmdb.ca/metabolites/HMDB53715
Set type: metabolite
Association: protein-metabolite associations by manual literature curation
Measurement: association by literature curation

Genes (34):
PNPLA4 LIPF CPT2 P4HB DGAT2 MOGAT2 PLB1 LIPG LIPE APOE APOA1 MGLL CEL PNLIPRP2 APOA4 PNPLA3 MOGAT3 MOGAT1 CETP CPT1A CES1 CPT1B LPL CD36 LIPC
APOB MTTP DGAT1 APOC3 APOA5 PNLIPRP1 LIPA PNLIP SLC27A1
